arginine binding
Aspergillus nidulans FGSC A4, Gene Ontology annotations

Binding to 2-amino-5-(carbamimidamido)pentanoic acid.

Identifier: GO:0034618
Synonyms: Arg binding
Parent terms: is a amino acid binding; is a carboxylic acid binding; is a cation binding
Aspect: molecular function
Evidence codes: IEA electronic annotation

Genes annotated directly (1):
- ANIA_03665 (sulfate transporter family protein): enables, IEA
